# IGF1R (insulin like growth factor 1 receptor)

Organism: Homo sapiens
Source: KEA3, NetworKIN library
Content: substrates predicted by NetworKIN

Predicted substrates (68):
- CCND1 (cyclin D1)
- MTOR (mechanistic target of rapamycin kinase)
- EGF (epidermal growth factor)
- CTNNA1 (catenin alpha 1)
- SOS1 (SOS Ras/Rac guanine nucleotide exchange factor 1)
- EHD1 (EH domain containing 1)
- IRS2 (insulin receptor substrate 2)
- CBL (Cbl proto-oncogene)
- PTPN1 (protein tyrosine phosphatase non-receptor type 1)
- GNAI2 (G protein subunit alpha i2)
- IRS1 (insulin receptor substrate 1)
- PRKCD (protein kinase C delta)
- CBLB (Cbl proto-oncogene B)
- PRKACG (protein kinase cAMP-activated catalytic subunit gamma)
- MAPK3 (mitogen-activated protein kinase 3)
- EPN2 (epsin 2)
- SH3GL2 (SH3 domain containing GRB2 like 2, endophilin A1)
- PIK3CG (phosphatidylinositol-4,5-bisphosphate 3-kinase catalytic subunit gamma)
- EPN3 (epsin 3)
- PDGFD (platelet derived growth factor D)
- CTNND1 (catenin delta 1)
- RPS6KB1 (ribosomal protein S6 kinase B1)
- CBLC (Cbl proto-oncogene C)
- SMURF1 (SMAD specific E3 ubiquitin protein ligase 1)
- STAT3 (signal transducer and activator of transcription 3)
- IGF2R (insulin like growth factor 2 receptor)
- SH3GLB2 (SH3 domain containing GRB2 like, endophilin B2)
- TRAF6 (TNF receptor associated factor 6)
- IGF2 (insulin like growth factor 2)
- FCGR2A (Fc gamma receptor IIa)
- CRK (CRK proto-oncogene, adaptor protein)
- GRB10 (growth factor receptor bound protein 10)
- GHR (growth hormone receptor)
- NCK2 (NCK adaptor protein 2)
- IGF1R (insulin like growth factor 1 receptor)
- PLCG2 (phospholipase C gamma 2)
- CTNNB1 (catenin beta 1)
- PIK3CD (phosphatidylinositol-4,5-bisphosphate 3-kinase catalytic subunit delta)
- PRKD1 (protein kinase D1)
- ESR1 (estrogen receptor 1)
- PIK3CA (phosphatidylinositol-4,5-bisphosphate 3-kinase catalytic subunit alpha)
- PIK3R3 (phosphoinositide-3-kinase regulatory subunit 3)
- RACK1 (receptor for activated C kinase 1)
- PIK3R1 (phosphoinositide-3-kinase regulatory subunit 1)
- GNAI3 (G protein subunit alpha i3)
- FGF10 (fibroblast growth factor 10)
- PIK3CB (phosphatidylinositol-4,5-bisphosphate 3-kinase catalytic subunit beta)
- CRKL (CRK like proto-oncogene, adaptor protein)
- GIPC1 (GIPC PDZ domain containing family member 1)
- EPN1 (epsin 1)
- SHC4 (SHC adaptor protein 4)
- BCL2 (BCL2 apoptosis regulator)
- EPS15 (epidermal growth factor receptor pathway substrate 15)
- ITGB3 (integrin subunit beta 3)
- BCAR1 (BCAR1 scaffold protein, Cas family member)
- PTEN (phosphatase and tensin homolog)
- SHC2 (SHC adaptor protein 2)
- SHC3 (SHC adaptor protein 3)
- GRB2 (growth factor receptor bound protein 2)
- KL (klotho)
- SH3GL1 (SH3 domain containing GRB2 like 1, endophilin A2)
- SNAP29 (synaptosome associated protein 29)
- ITGAV (integrin subunit alpha V)
- PIK3R2 (phosphoinositide-3-kinase regulatory subunit 2)
- SOCS3 (suppressor of cytokine signaling 3)
- EGFR (epidermal growth factor receptor)
- SRC (SRC proto-oncogene, non-receptor tyrosine kinase)
- MAPK1 (mitogen-activated protein kinase 1)
